Organism: Saccharomyces cerevisiae S288C
Source: Gene Ontology annotations
Aspect: biological process
Evidence codes: IGI genetic interaction

Genes annotated directly (3):
- PXA1 (ATP-binding cassette long-chain fatty acid transporter PXA1): involved in, IGI with FOX2 (has input oleoyl-CoA) PMID:18757502
- PXA2 (ATP-binding cassette long-chain fatty acid transporter PXA2): involved in, IGI with FOX2 (has input oleoyl-CoA) PMID:18757502
- FAA2 (medium-chain fatty acid-CoA ligase FAA2): involved in, IGI with FOX2 (has input oleoyl-CoA) PMID:18757502

Further genes annotated to more specific terms (2):
YBR219C, YBR220C

GO term: fatty-acyl-CoA transport
The directed movement of fatty acyl coenzyme A into, out of or within a cell, or between cells, by means of some agent such as a transporter or pore. Fatty acyl coenzyme A is an acyl group linked to 3'-phosphoadenosine-(5')diphospho(4')pantatheine (coenzyme A).
Identifier: GO:0015916
Synonyms: fatty acyl CoA transport; fatty acyl coenzyme A transport; fatty acyl-CoA transport
Parent terms: is a organophosphate ester transport; is a nucleobase-containing compound transport; is a thioester transport
Child terms with annotated genes: acetyl-CoA transport (2)
